Variola virus hypothetical protein (gene: B6R)
Homo sapiens, Enrichr library Virus-Host PPI P-HIPSTer 2020

Set type: human proteins that interact, or are predicted to interact, with a virus or viral protein
Resource: http://phipster.org/

Genes (590):
A8MQB9, A8MYG8, ABLIM2, ABTB1, ABTB2, ABTB3, ACAP1, ACAP2, ACAP3, ACBD6, AGAP1, AGAP11, AGAP2, AGAP3, AGAP4, AGAP5, AGAP6, AGAP7P, AHCY, AKAP13, AKT1, AKT3, ANK1, ANK2, ANK3,
ANKAR, ANKDD1A, ANKDD1B, ANKEF1, ANKFN1, ANKFY1, ANKHD1, ANKIB1, ANKK1, ANKLE1, ANKLE2, ANKMY1, ANKMY2, ANKRA2, ANKRD1, ANKRD10, ANKRD11, ANKRD12, ANKRD13A, ANKRD13B, ANKRD13C, ANKRD16, ANKRD17, ANKRD18A, ANKRD18B,
ANKRD19P, ANKRD2, ANKRD20A1, ANKRD20A2P, ANKRD20A3P, ANKRD20A4P, ANKRD20A5P, ANKRD20A8P, ANKRD22, ANKRD23, ANKRD24, ANKRD26, ANKRD26P1, ANKRD27, ANKRD28, ANKRD29, ANKRD30A, ANKRD30B, ANKRD30BL, ANKRD31, ANKRD33, ANKRD33B, ANKRD34A, ANKRD34B, ANKRD34C,
ANKRD35, ANKRD36, ANKRD36B, ANKRD36C, ANKRD37, ANKRD39, ANKRD40, ANKRD42, ANKRD44, ANKRD45, ANKRD46, ANKRD49, ANKRD50, ANKRD52, ANKRD53, ANKRD54, ANKRD55, ANKRD6, ANKRD60, ANKRD61, ANKRD62, ANKRD63, ANKRD65, ANKRD66, ANKRD7,
ANKRD9, ANKS1A, ANKS1B, ANKS3, ANKS4B, ANKS6, ANKZF1, APP, ARAF, ARHGEF28, ASAP1, ASAP2, ASAP3, ASB1, ASB10, ASB11, ASB12, ASB13, ASB14, ASB15, ASB16, ASB18, ASB2, ASB3, ASB4,
ASB5, ASB6, ASB7, ASB8, ASB9, ASPG, ASZ1, AURKA, BAG3, BANK1, BARD1, BCL3, BCL6, BCOR, BCORL1, BMX, BRCA1, BRSK1, BUB1B, CADM2, CAMKV, CAMTA1, CAMTA2, CAPZA1, CAPZA2,
CASKIN1, CASKIN2, CASP1, CASP10, CASP12, CASP14, CASP2, CASP3, CASP4, CASP5, CASP7, CASP8, CASP9, CCDC144A, CCDC144BP, CCDC144CP, CCDC87, CDK1, CDK10, CDK11B, CDK15, CDK16, CDK17, CDK2, CDK20,
CDK3, CDK4, CDK5, CDK6, CDK7, CDK8, CDK9, CDKL1, CDKL3, CDKL4, CDKL5, CDKN2A, CDKN2B, CDKN2C, CDKN2D, CHEK1, CHEK2, CHFR, CHUK, CILK1, CLIP3, CLIP4, CLK1, CLK4, CLPB,
CRLF1, CSNK1A1, CSNK1D, CSNK1E, CSNK2A1, CSNK2A2, CSNK2A3, CTNNB1, CTTNBP2, DAPK1, DAPK3, DCLK3, DGKI, DGKZ, DST, DYRK1A, DYRK2, DYRK3, DZANK1, EGFR, EHMT1, EHMT2, ELK3, ELK4, EP300,
EPHA5, ERBB2, ERBB3, ERBB4, ERF, ERG, ESPN, ESPNL, ESR1, ETS1, ETS2, ETV1, EZR, FANK1, FEM1A, FEM1B, FEM1C, FES, FEV, FHL2, FN1, FTH1P19, FTHL17, FYN, GABPA,
GABPB1, GABPB2, GATA2, GATA6, GIT1, GIT2, GLS, GLS2, GPANK1, GRB2, GRK1, GRK2, GRK5, GSK3A, GSK3B, HACE1, HCK, HECTD1, HIPK1, HIPK2, HIPK4, HSPA4, HSPA5, HSPA8, IBTK,
IGF1R, IKBKB, IKBKE, ILK, INVS, IRAK1, IRAK2, ISL1, ITGA4, JAK1, KALRN, KANK1, KANK2, KANK3, KANK4, KIDINS220, KMT2A, KRIT1, LATS1, LCORL, LHX8, LIMS2, LMCD1, LMTK3, LNX1,
LRRK1, LRRK2, LTN1, MAP2K1, MAP2K5, MAP3K1, MAP3K13, MAP3K19, MAP3K2, MAP3K3, MAP3K5, MAP3K7, MAP3K8, MAP4K5, MAPK1, MAPK10, MAPK11, MAPK13, MAPK14, MAPK15, MAPK3, MAPK4, MAPK6, MAPK7, MAPK8,
MARK1, MARK3, MARK4, MAST1, MAST3, MAST4, MASTL, MDM2, MELK, MIB1, MIB2, MICAL3, MID1, MIF, MINK1, MPHOSPH8, MSN, MTPN, MYO16, MYO3B, NDUFA9, NEK10, NEK2, NEK4, NEK6,
NEK9, NFAT5, NFATC3, NFKB1, NFKB2, NFKBIA, NFKBIB, NFKBID, NFKBIE, NFKBIL1, NFKBIZ, NLK, NOTCH1, NOTCH2, NOTCH3, NOTCH4, NPR2, NRARP, NRBP1, NUDT12, OBI1, OSBPL1A, OSTF1, OTC, OXSR1,
PAICS, PAK1, PAK2, PAK4, PAK5, PAK6, PCGF6, PDGFRB, PDPK1, PDPK2P, PEX10, PHKG1, PHKG2, PIK3AP1, PKN3, PLA2G6, PLEC, PLK1, PML, PNCK, POTEA, POTEB, POTEB2, POTEC, POTED,
POTEE, POTEF, POTEG, POTEH, POTEI, POTEJ, POTEM, PPP1CA, PPP1CB, PPP1CC, PPP1R12A, PPP1R12B, PPP1R12C, PPP1R13B, PPP1R13L, PPP1R16A, PPP1R16B, PPP1R27, PPP2CA, PRICKLE1, PRICKLE2, PRKAA1, PRKACA, PRKACB, PRKACG,
PRKCA, PRKCB, PRKCD, PRKCE, PRKCI, PRKCQ, PRKG1, PRKX, PRPF19, PSMC1, PSMD10, PSMD4, PTK6, PXN, Q5SRD3, Q5T2P9, RAB23, RAD23B, RAF1, RAG1, RAI14, RASGRP4, RB1, RBBP6, RBL1,
RBL2, RBPJ, RBX1, RCOR1, REL, RELA, RELB, RFXANK, RIPK1, RIPK2, RIPK4, RNASEL, RNF10, RNF11, RNF113B, RNF135, RNF138, RNF186, RNF40, RNF5, ROS1, RPL24, RPS3, RPS6KA1, RPS6KA4,
RPS6KA6, RPS6KB1, RSKR, SBK2, SCYL2, SFN, SGK1, SGK2, SHANK1, SHANK3, SIK3, SKP1, SLF1, SNCAIP, SOWAHA, SOWAHB, SOWAHC, SOWAHD, SQSTM1, SRC, SRPK2, STAT1, STAT3, STK11, STK17A,
STK24, STK25, STK26, STK3, STK32A, STK33, STK35, STK4, STKLD1, STUB1, STX2, SUMO1, SUMO2, TADA2A, TANC1, TANC2, TAP2, TARS1, TBCK, TEX14, TNIK, TNKS, TNKS2, TNNI3K, TONSL,
TP53, TP53BP2, TP53RK, TRAF3, TRAF6, TRANK1, TRIB3, TRIM10, TRIM21, TRIM27, TRIM28, TRIM5, TRIM55, TRIM62, TRPA1, TRPC1, TRPC4, TRPC5, TRPC6, TRPC7, TRPV1, TRPV2, TRPV3, TRPV4, TRPV5,
TRPV6, TSSK4, TUBA1A, TUBA1B, TUBA1C, TUBA3C, TUBA3E, TUBA4A, TUBA4B, TUBA8, TUBAL3, TUBB, TUBB1, TUBB2A, TUBB2B, TUBB3, TUBB4A, TUBB4B, TUBB6, TUBB8, TUBE1, TUBG1, TUBG2, UACA, UBC,
UBD, USH1G, VARS1, VCAM1, WTIP, YWHAB, YWHAE, YWHAG, YWHAH, YWHAQ, YWHAZ, ZDHHC13, ZDHHC17, ZNF185, ZNHIT1
